# GO0042060 wound healing

Organism: Mus musculus
Source: miEAA, miRWalk GO mature

microRNAs (31):
- mmu-miR-301b-3p
- mmu-miR-425-5p
- mmu-miR-223-3p
- mmu-miR-30e-5p
- mmu-miR-324-3p
- mmu-miR-362-5p
- mmu-miR-297a-5p
- mmu-miR-136-5p
- mmu-miR-9-5p
- mmu-miR-128-3p
- mmu-miR-103-3p
- mmu-miR-19b-3p
- mmu-miR-34b-5p
- mmu-miR-1a-3p
- mmu-miR-124-3p
- mmu-miR-155-5p
- mmu-miR-541-5p
- mmu-miR-149-5p
- mmu-miR-31-5p
- mmu-miR-26a-5p
- mmu-miR-758-3p
- mmu-miR-15a-5p
- mmu-miR-219a-5p
- mmu-miR-29a-3p
- mmu-miR-137-3p
- mmu-miR-340-5p
- mmu-miR-181a-5p
- mmu-miR-29b-3p
- mmu-miR-7b-5p
- mmu-miR-24-3p
- mmu-miR-17-5p
